# Temtamy syndrome

Organism: Rattus norvegicus
Source: Alliance of Genome Resources disease annotations
Evidence codes: IEA electronic annotation

A syndrome characterized by variable craniofacial dysmorphism, ocular coloboma, seizures, and brain abnormalities including partial or complete absence of the corpus callosum that has material basis in [zygosity of] mutation in the C12ORF57 gene on chromosome 12p13.31.

Associated genes (1):
- Grcc10 (gene rich cluster, C10 gene): implicated via orthology, IEA based on C12orf57 (Hsa)

Identifier: DOID:0111621
Synonyms: C12ORF57-RELATED CONDITION; craniofacial dysmorphism-coloboma-corpus callosum agenesis syndrome; Craniofacial dysmorphism with ocular coloboma absent corpus callosum and aortic dilatation; Dysmorphism, corpus callosum agenesis and colobomas; mental retardation with or without craniofacial dysmorphism, ocular coloboma, or abnormal corpus callosum; Temtamy-Shalash syndrome
Parent terms: is a autosomal recessive disease; is a coloboma; is a syndrome; is a Agenesis of Corpus Callosum; is a Craniofacial Abnormalities
